Set: manner
Species: Homo sapiens
Database: Harmonizome dataset GeneRIF Biological Term Annotations
Set type: biological term
Association: gene-biological term associations from literature-supported statements describing functions of genes
Measurement: association by literature curation

Genes (1826):
ABCA1, ABCB1, ABCB11, ABCC1, ABCC3, ABCC8, ABCF1, ABCG2, ABL1, ACADM, ACAN, ACAT1, ACD, ACE, ACE2, ACER2, ACHE, ACP1, ACSS2, ACTB, ACTL6A, ACTN1, ACTN3, ACVR1, ACVR1B,
ADA, ADAM10, ADAM12, ADAM15, ADAM17, ADAM33, ADAM9, ADAMTS1, ADAMTS13, ADAMTS4, ADAR, ADARB1, ADCYAP1R1, ADH1B, ADIPOQ, ADIPOR1, ADIPOR2, ADORA2A, ADORA2B, ADRA1D, ADRB1, ADRB2, ADRB3, AFP, AGAP2,
AGER, AGO2, AGT, AGTR1, AHR, AIFM1, AIPL1, AKAP5, AKAP9, AKR1B1, AKT1, AKT2, AKT3, ALAD, ALDH3A2, ALK, ALPI, ALPL, ALX3, ANAPC1, ANAPC5, ANAPC7, ANGPT1, ANGPT2, ANGPTL2,
ANKK1, ANKRD12, ANKRD54, ANKS1B, ANO1, ANP32A, ANPEP, ANXA1, ANXA11, ANXA2, ANXA5, ANXA6, ANXA7, APAF1, APBA2, APC, APCS, APEX1, APLP1, APLP2, APOA4, APOA5, APOBEC3G, APOC3, APOE,
APP, AQP7, AR, ARAF, ARB2A, AREG, ARF1, ARF6, ARFGAP1, ARHGDIB, ARHGEF11, ARHGEF2, ARID1B, ARL16, ARL2, ARL3, ARR3, ASIC1, ATAD2, ATF3, ATG13, ATG16L1, ATG2A, ATG2B, ATG5,
ATM, ATMIN, ATN1, ATP1A1, ATP1A2, ATP1A3, ATP2B4, ATP7B, ATR, ATRIP, ATXN1, ATXN3, AURKA, AURKB, AURKC, AXIN1, AZU1, B2M, BACE1, BAD, BAG1, BAG3, BAG4, BAIAP2, BAK1,
BAMBI, BANP, BAX, BCAP31, BCAR3, BCHE, BCL11B, BCL2, BCL2L1, BCL2L11, BCL3, BCR, BDKRB2, BDNF, BEST1, BGN, BHLHE40, BHMT, BICD1, BID, BIRC2, BIRC3, BIRC5, BLID, BLM,
BMP2, BMP4, BMP7, BNIP3, BOC, BRAF, BRCA1, BRCA2, BRIP1, BRMS1, BSG, BST2, BTRC, BUB1, C1D, C1GALT1, C1GALT1C1, C3, C5AR2, CA2, CA4, CACNA1C, CACUL1, CADM1, CALCA,
CALM1, CALR, CAMK2A, CAMK4, CAMKK2, CAMKMT, CANX, CARM1, CASP10, CASP14, CASP3, CASP7, CASP8, CASP9, CASR, CAST, CAT, CAV1, CAV2, CAV3, CBL, CBX1, CCAR2, CCDC50, CCK,
CCL11, CCL19, CCL2, CCL20, CCL22, CCL3, CCL4, CCL5, CCN2, CCN3, CCNB1, CCND1, CCND3, CCNE1, CCNF, CCNK, CCNT1, CCR2, CCR3, CCR4, CCR5, CCR6, CCR7, CD14, CD151,
CD177, CD19, CD1B, CD1C, CD1D, CD226, CD274, CD28, CD300A, CD36, CD4, CD40, CD44, CD46, CD47, CD55, CD59, CD7, CD74, CD81, CD83, CD86, CDC25B, CDC25C, CDC34,
CDC6, CDCA7, CDCP1, CDH1, CDH2, CDH3, CDH5, CDK1, CDK11B, CDK2AP1, CDK4, CDK5, CDK9, CDKN1A, CDKN1B, CDKN1C, CDKN2A, CDON, CDR1, CDT1, CDX2, CEACAM5, CEACAM6, CEBPA, CEBPB,
CENPA, CENPF, CENPT, CEP290, CEP55, CERK, CERS1, CERT1, CETP, CFH, CFP, CFTR, CHEK1, CHEK2, CHI3L1, CHIA, CHORDC1, CHRM2, CHRM3, CHRNA3, CHRNA7, CHUK, CIB1, CIDEC, CIITA,
CIP2A, CKAP5, CKS1B, CLASP1, CLASP2, CLDN1, CLDN5, CLEC2A, CLEC4A, CLIC4, CLSPN, CLTA, CLU, CNGA1, CNOT1, CNR1, CNR2, CNTF, CNTN2, COL17A1, COL1A1, COL1A2, COL23A1, COL4A3, COL6A1,
COL8A2, COLEC12, COMT, COPS5, CPA4, CPEB1, CPSF6, CPT1A, CREB1, CREBBP, CREBZF, CREG1, CRHR1, CRISP3, CRK, CRKL, CRP, CRYAB, CSF1, CSK, CSNK1E, CSNK2A1, CSNK2B, CTBP1, CTBP2,
CTCF, CTLA4, CTNNA3, CTNNB1, CTNNBIP1, CTNND1, CTSB, CTSD, CTSK, CTSL, CUL4A, CUL7, CXADR, CXCL1, CXCL10, CXCL12, CXCL13, CXCL14, CXCL16, CXCL8, CXCL9, CXCR1, CXCR2, CXCR3, CXCR4,
CXXC4, CYB5B, CYB5R3, CYBB, CYFIP1, CYGB, CYP19A1, CYP1A1, CYP27A1, CYP27B1, CYP2A6, CYP2C19, CYP2D6, CYP3A4, CYP7A1, CYSLTR1, CYSLTR2, CYTL1, DAAM1, DAO, DAPK1, DAXX, DCAF1, DCC, DCK,
DCTN2, DCUN1D1, DDAH1, DDB1, DDHD2, DDIT3, DDIT4, DDR1, DDR2, DDX39B, DDX3X, DDX6, DEFB103A, DEFB103B, DEFB4A, DEK, DEPDC1B, DEPTOR, DGKQ, DGUOK, DHCR24, DHCR7, DHFR, DHRS4, DHX15,
DIAPH1, DICER1, DIO2, DIO3, DIS3, DISC1, DIXDC1, DKK1, DKK2, DKK3, DLC1, DLL1, DLX3, DMBT1, DNAJA1, DNAJB1, DNM2, DNMT1, DNMT3A, DNMT3B, DNMT3L, DOK1, DOK3, DPP4, DPP6,
DPYSL2, DRD1, DRD2, DRD3, DRD4, DROSHA, DUOX1, DUSP1, DUSP12, DUSP3, DUSP4, DUSP6, DVL1, DVL2, DVL3, DYNLL1, DYRK1A, E2F1, EBNA1BP2, EDEM1, EDN1, EFEMP1, EGF, EGFR, EGR1,
EHD1, EID3, EIF2AK2, EIF2AK3, EIF2S1, EIF4EBP1, ELAVL1, ELK1, ENDOG, ENG, ENPEP, ENTPD1, EP300, EPAS1, EPHA2, EPHB4, EPHB6, EPHX2, EPO, EPOR, EPS8, ERBB2, ERBB3, ERBB4, ERCC2,
ERCC5, ERLEC1, ERN1, ERP29, ESPL1, ESR1, ESR2, ESRRA, ESRRG, ETS1, ETS2, EWSR1, EYA1, EZH2, EZR, F10, F12, F2, F2R, F2RL2, F3, F7, F8, FABP2, FABP3,
FADD, FAM107A, FAM3D, FAN1, FANCD2, FANCI, FAS, FASLG, FBH1, FBXO7, FBXW7, FCAR, FCER1A, FCGR2A, FER, FGA, FGF10, FGF19, FGF2, FGF21, FGF7, FGFR1, FGL2, FHIT, FHL2,
FHL3, FIS1, FLT1, FLT3, FLT3LG, FN1, FOLR2, FOS, FOSB, FOSL1, FOXA1, FOXA2, FOXD3, FOXK2, FOXL2, FOXM1, FOXO1, FOXO3, FOXO4, FOXP3, FTMT, FTO, FURIN, FUS, FUT1,
FUT2, FUT7, FXYD1, FYN, FZD1, FZD5, G6PC1, GAB1, GABRA2, GABRG1, GAPDH, GATA2, GBF1, GCH1, GCHFR, GCK, GCNT1, GDF15, GDF5, GDF9, GET3, GFAP, GH1, GHR, GHRL,
GIPC1, GJA1, GJA3, GJB2, GKN2, GLI1, GLI2, GLRA1, GNAI2, GNAS, GNB1L, GNB3, GNL1, GNL3, GNRH1, GNRH2, GOLGA3, GOLGA4, GOPC, GP1BA, GPLD1, GPR39, GPX4, GRB10, GRB14,
GRB2, GRB7, GREM1, GRIA2, GRIN2A, GRIN2B, GRIP1, GRK2, GRN, GRP, GSK3B, GSTM1, GSTP1, GSTT1, GTF2H1, GTF3C1, GUCY2F, H2AX, H2AZ1, HAND2, HAUS8, HAVCR1, HBEGF, HBG1, HCAR2,
HCN2, HDAC1, HDAC2, HDAC4, HDAC6, HDAC7, HECW1, HERC2, HFE, HGF, HGS, HIF1A, HIF1AN, HLA-B, HLA-C, HLA-DPB1, HLA-DQB1, HLA-DRB1, HLA-G, HLCS, HLTF, HMGA1, HMGA2, HMGB1, HMOX1,
HMOX2, HNF1B, HNF4A, HNRNPA1, HNRNPA2B1, HNRNPC, HNRNPD, HNRNPK, HOMER1, HOXA10, HOXA9, HOXC6, HOXC9, HPCAL1, HPSE, HRAS, HRG, HRH1, HRH3, HSD11B1, HSD11B2, HSD3B2, HSF1, HSP90AA1, HSP90AA2P,
HSP90AB1, HSPA1A, HSPA4, HSPA5, HSPA8, HSPA9, HSPB1, HSPD1, HSPG2, HTATSF1, HTR1A, HTR2A, HTR2C, HTR3A, HTR4, HTRA4, HYMAI, IAPP, IBD5, ICAM1, ID1, ID3, IDE, IDH1, IDO1,
IER3IP1, IFI16, IFI35, IFIH1, IFN1@, IFNA1, IFNA2, IFNAR1, IFNAR2, IFNB1, IFNG, IFNL1, IFNL3, IGF1, IGF1R, IGF2, IGF2R, IGFBP1, IGFBP2, IGFBP3, IGFBP5, IGFBP6, IGFBP7, IHH, IKBKB,
IKBKE, IKZF1, IL10, IL11, IL12A, IL12B, IL13, IL17A, IL18, IL18RAP, IL1A, IL1B, IL1R1, IL2, IL21, IL23A, IL23R, IL24, IL27, IL2RA, IL2RB, IL36A, IL36B, IL36G, IL4,
IL4R, IL5, IL6, IL6ST, IL7, IL7R, ILK, INHBA, INPP5D, INS, INSL3, INSR, IQGAP1, IRF1, IRF3, IRF4, IRF6, IRF9, IRS1, IRS2, IRS4, ISL1, ITGA2, ITGA2B, ITGA6,
ITGAV, ITGB1, ITGB1BP1, ITGB1BP2, ITGB2, ITGB3, ITGB4, ITGB7, ITGB8, ITM2B, IVL, JAG1, JAG2, JAK1, JAK2, JAK3, JMJD6, JUN, KAT2B, KAT5, KAT6B, KAT7, KCNA2, KCND2, KCND3,
KCNE1, KCNH2, KCNIP3, KCNJ6, KCNN4, KCNQ1, KDM1A, KDM3A, KDM4C, KDM5B, KDR, KIF18A, KIF18B, KIF2A, KIF5B, KIR2DL2, KIR2DS1, KIR3DL1, KIRREL1, KISS1, KLF1, KLF4, KLF5, KLF6, KLF9,
KLHL1, KLK7, KLRC1, KLRD1, KLRF2, KLRK1, KMT2A, KMT2C, KMT2D, KNG1, KPNA2, KPNA4, KPNB1, KRAS, KRT14, KRT17, L1CAM, LAMC2, LBR, LCN1, LCN2, LDB1, LDLR, LEP, LEPQTL1,
LEPR, LGALS1, LGALS3, LGALS8, LHCGR, LHX3, LIF, LIG4, LILRB4, LIN28A, LIN54, LIPG, LMNA, LMNB1, LMNB2, LMO3, LMO7, LOC401131, LPA, LPIN1, LRAT, LRP4, LRPAP1, LRRK2, LTB4R,
LTF, LY96, LYL1, LYN, MACROH2A1, MAD2L1BP, MADD, MAF1, MAOA, MAP2, MAP2K1, MAP3K1, MAP3K2, MAP3K4, MAP3K5, MAP3K7, MAP3K8, MAP4K5, MAPK1, MAPK14, MAPK3, MAPK8, MAPRE1, MAPT, MARCHF6,
MASP1, MAVS, MBL2, MC1R, MCL1, MCM5, MCM7, MDC1, MDM2, MDM4, MECOM, MECP2, MED1, MED14, MED28, MEOX2, MEST, MET, MFGE8, MFN1, MGMT, MICA, MIF, MIR1206, MIR128-1,
MIR1322, MIR133A1, MIR137, MIR141, MIR145, MIR146A, MIR146B, MIR155, MIR15A, MIR16-1, MIR17, MIR17HG, MIR18A, MIR195, MIR19A, MIR19B1, MIR205, MIR20A, MIR20B, MIR27A, MIR328, MIR34A, MIR425, MIR449A, MIR612,
MIR671, MIR92A1, MKI67, MKRN1, MLANA, MLH1, MLH3, MLXIPL, MMP1, MMP12, MMP13, MMP14, MMP19, MMP2, MMP7, MMP8, MMP9, MRTFA, MSH2, MSMB, MSN, MST1, MT1A, MTHFR, MTOR,
MUC1, MUC16, MUC2, MUC4, MUC5AC, MUC5B, MUC8, MUSK, MVK, MVP, MXD1, MYB, MYC, MYCN, MYD88, MYH10, MYH9, MYL1, MYOD1, NAIP, NAMPT, NANOG, NANOGP8, NAPRT, NBN,
NCAM1, NCOA1, NCOA2, NCOA3, NCOR1, NCOR2, NDC80, NDEL1, NDRG2, NECAB3, NECTIN1, NEDD8, NEDD9, NEK10, NEK2, NEK7, NELFE, NEO1, NES, NEU3, NEWENTRY, NF1, NF2, NFAT5, NFATC1,
NFATC2, NFATC4, NFE2L2, NFIC, NFKB1, NFKB2, NFKBIA, NGF, NGFR, NHERF1, NHLH2, NHLRC1, NKX2-1, NKX3-2, NLK, NLRP3, NME1, NME7, NOD1, NOD2, NOLC1, NONO, NOS1, NOS2, NOS3,
NOTCH1, NOTCH2, NOTCH3, NOTCH4, NOX1, NOX4, NOX5, NPHS1, NPPA, NR0B2, NR1H3, NR1H4, NR1I2, NR3C1, NR3C2, NR4A2, NR5A1, NR5A2, NRP1, NRP2, NSD2, NSFL1C, NT5C1A, NT5E, NTN1,
NTNG1, NTRK2, NTRK3, NUB1, NUMB, NUP107, NUP160, NUP214, NUP98, OCLN, OCRL, OGFR, OGT, OIP5, OLR1, OPA1, ORAI1, ORAI2, OSM, OSTF1, P2RX2, P2RX7, P2RY12, P2RY2, PACSIN3,
PADI4, PAEP, PAG1, PAGR1, PAK1, PAK3, PAK4, PANX1, PAOX, PARG, PARK7, PARP1, PARVA, PATL1, PAX5, PAX6, PCBP2, PCK1, PCM1, PCNA, PCSK2, PCSK5, PCSK6, PCSK7, PDCD10,
PDCD6, PDGFRA, PDHA1, PDIA3, PDK4, PDLIM5, PDPK1, PDPN, PDX1, PEA15, PECAM1, PELI3, PELP1, PEX11B, PEX14, PEX19, PEX5, PF4, PFKFB4, PGR, PHEX, PHYH, PHYHD1, PI4KA, PIAS4,
PIGF, PIGR, PIK3CA, PIK3CG, PIK3R1, PIM1, PIM3, PIN1, PINK1, PINX1, PIP5K1C, PIWIL2, PKM, PLA2G2A, PLA2G4A, PLA2G7, PLAC4, PLAGL1, PLAU, PLAUR, PLCB2, PLCB4, PLCE1, PLCH2, PLD1,
PLD2, PLD3, PLEC, PLEK2, PLG, PLIN1, PLK1, PLOD1, PLSCR3, PLTP, PML, PNPLA3, POLB, POLH, POLI, POLK, POLN, POLRMT, POMC, PON1, POPDC1, POT1, POU4F1, PPARA, PPARD,
PPARG, PPARGC1A, PPIA, PPM1D, PPM1G, PPP1R12A, PPP1R1B, PPP2CA, PPP2R3A, PPP3R2, PPP5C, PPRC1, PRAME, PRDX1, PREPL, PRF1, PRG4, PRKAA1, PRKAA2, PRKACA, PRKAR1A, PRKCA, PRKCB, PRKCD, PRKCE,
PRKCZ, PRKD1, PRKD2, PRKDC, PRKG1, PRKN, PRKRA, PRL, PRNP, PROC, PROCR, PROKR1, PROKR2, PROM1, PROS1, PRPF19, PRPF31, PRSS3, PSAP, PSEN1, PSIP1, PSMA3, PSMB7, PSME3, PTEN,
PTGDR, PTGDS, PTGER2, PTGER4, PTGES2, PTGES3, PTGS1, PTGS2, PTH, PTH1R, PTHLH, PTK2, PTK2B, PTK6, PTN, PTP4A1, PTP4A3, PTPN1, PTPN11, PTPN22, PTPN6, PTPRE, PTPRO, PTX3, PXN,
PYCARD, PYY, QRFP, QRFPR, RAB11FIP4, RAB23, RAB3GAP2, RAB5A, RABGEF1, RAC1, RAD17, RAD18, RAD51, RAD54L, RAE1, RAF1, RALA, RANBP1, RANBP3, RAP1A, RARA, RARB, RASA1, RASL10A, RASSF1,
RASSF2, RB1, RB1CC1, RBBP8, RBL1, RBL2, RBM10, RBM5, RBMS3, RBMX, RBP4, RBPJ, RCAN1, RCC1, RCHY1, RD3, RDH10, RDX, RECK, RECQL5, REG3A, RELA, RELB, RELN, RET,
RETN, RFFL, RGMB, RGS2, RGS7, RHBDD3, RHEB, RHEBL1, RHOA, RHOB, RHOD, RIGI, RIPK1, RIPK4, RIT2, RLIM, RLN2, RMI1, RMI2, RNASE1, RNASEL, RNF207, RNF34, RNF43, RNF5,
RNF8, ROCK1, ROCK2, ROR2, RPA1, RPL11, RPL37, RPS14, RPS23, RPS6, RPS6KA1, RPS6KA3, RPS6KA5, RPS6KB2, RPTOR, RREB1, RRM2, RRM2B, RSF1, RUMY1, RUNX1, RUNX1T1, RUNX2, RUNX3, RUVBL2,
RXFP2, RXRA, S100A14, S100A4, S100A6, S100A7, S100A9, S100P, SAA1, SAFB, SCAMP2, SCARB1, SCG2, SCN2A, SCN4A, SCN5A, SCN9A, SCNN1B, SCNN1G, SDC1, SDC2, SDC4, SDCBP, SEC14L2, SEC31A,
SELE, SELP, SEMG1, SENP1, SEPHS1, SEPTIN1, SERPINA10, SERPINA12, SERPINB5, SERPINE1, SERPINE2, SERPINF1, SERPING1, SET, SETD1A, SETD2, SETX, SFN, SFTPA1, SFTPA2, SFTPB, SFTPD, SGK1, SH3KBP1, SHC1,
SHC4, SHH, SHOC2, SHPRH, SIAH1, SIRPA, SIRT1, SIRT6, SIX1, SKIL, SKP1, SKP2, SLC11A2, SLC15A1, SLC16A1, SLC16A4, SLC16A7, SLC17A3, SLC28A1, SLC28A3, SLC29A1, SLC2A1, SLC2A11, SLC2A4, SLC2A8,
SLC31A1, SLC39A14, SLC40A1, SLC4A4, SLC5A2, SLC5A5, SLC6A19, SLC6A3, SLC6A4, SLC6A6, SLC8A1, SLC8A3, SLC9A1, SLC9A3, SLC9A5, SLPI, SMAD1, SMAD2, SMAD3, SMAD4, SMAD5, SMAD7, SMARCA4, SMARCAL1, SMARCD3,
SMG1, SMO, SNAI1, SNAI2, SNCA, SNX6, SOCS1, SOCS3, SOD1, SOD2, SOS1, SOST, SOX10, SOX18, SOX2, SOX4, SOX5, SOX9, SP1, SP100, SP3, SPARC, SPAST, SPEN, SPG21,
SPHK1, SPI1, SPIN1, SPINK7, SPOP, SPP1, SPRY1, SPRY2, SPRY3, SPRY4, SQLE, SQSTM1, SRC, SRD5A2, SREBF1, SREK1, SRGAP1, SRRM1, SRSF1, SRSF2, SRSF3, SRSF9, SRY, SSTR5, STAB1,
STAB2, STAM, STAR, STAT1, STAT2, STAT3, STAT5A, STAT5B, STAT6, STING1, STK11, STK17B, STK25, STK26, STK38, STK4, STMN1, STRA6, STUB1, STX6, SUFU, SUGT1, SUMO1, SUMO2, SUMO3,
SUPT5H, SUV39H1, SYCP3, SYK, TAC1, TACC1, TACC3, TACR1, TADA3, TAF1, TAF10, TAF7L, TALDO1, TARDBP, TAT, TBC1D4, TBK1, TBX3, TCF4, TCF7L2, TDRKH, TEAD3, TERC, TERF1, TERF2,
TERT, TET2, TF, TFAP2B, TFCP2, TFCP2L1, TFE3, TFF1, TFF3, TFRC, TGFB1, TGFB2, TGFB3, TGFBR1, TGFBR2, TGM2, THBS1, THG1L, THPO, THRB, TIAM2, TICAM2, TIGIT, TIMP1, TIRAP,
TJP1, TLR1, TLR2, TLR4, TLR5, TLR8, TLR9, TM4SF5, TMBIM4, TMED5, TMEM18, TMEM258, TMEM88, TMPRSS4, TNC, TNF, TNFAIP3, TNFRSF10A, TNFRSF10B, TNFRSF10C, TNFRSF10D, TNFRSF11A, TNFRSF11B, TNFRSF17, TNFRSF18,
TNFRSF19, TNFRSF1A, TNFRSF21, TNFRSF25, TNFRSF4, TNFRSF8, TNFSF10, TNFSF11, TNFSF12, TNFSF13, TNFSF13B, TNK2, TNNC1, TNPO1, TNR, TNS2, TOP1, TOP3A, TP53, TP53BP1, TP53BP2, TP63, TP73, TPD52, TPO,
TPP1, TPT1, TRA, TRA2B, TRADD, TRAF2, TRAF6, TRAK1, TRAK2, TRB, TRD, TRG, TRIM22, TRIM28, TRIM3, TRIO, TRIP10, TRPA1, TRPM2, TRPM7, TRPM8, TRPV1, TRPV2, TRPV4, TRPV5,
TSC1, TSC2, TSLP, TSPAN6, TSPO, TTC5, TTK, TTLL5, TUBA8, TUBB3, TUSC2, TWIST1, TWIST2, TXLNA, TXNDC17, TXNIP, TYR, UBD, UBE3A, UBIAD1, UBXN1, UCP2, UGT1A1, UGT1A6, UGT1A7,
UGT1A9, UGT2B15, ULK1, UNC5C, USF1, USF2, USP12, USP4, VAMP3, VASP, VAV1, VCAM1, VCL, VCP, VCPKMT, VDAC1, VDAC2, VDR, VEGFA, VEGFC, VHL, VIM, VIP, VIPR1, VPS37B,
VPS37C, VSNL1, VWF, WAS, WASF2, WBP1, WBP2, WDR12, WDR48, WDR5, WDR82, WFDC2, WNT1, WNT3A, WNT5A, WRN, WT1, XAF1, XBP1, XCL1, XIAP, XPA, XPC, XPO5, XRCC1,
XRCC6, XRCC6P2, YAP1, YBX1, YWHAB, YWHAE, YWHAQ, YY1, ZAN, ZBTB18, ZBTB33, ZBTB4, ZC3HC1, ZDHHC9, ZEB1, ZFP36, ZFPM1, ZFYVE9, ZIC2, ZNF148, ZNF175, ZNF300, ZNF346, ZNF420, ZW10,
ZYX
